diabetic autonomic neuropathy
Homo sapiens, Rat Genome Database disease ontology annotations

Identifier: DOID:11503
Synonyms: diabetic autonomic neuropathies
Parent terms: is a autonomic neuropathy; is a diabetic neuropathy
Evidence codes: IAGP association of genotype and phenotype

Genes annotated directly (1):
- MIR499A (microRNA 499a): severity, IAGP PMID:29108839
